Pathway: Promethazine H1-Antihistamine Action
Species: Mus musculus
Database: PathWhiz, Enrichment Map gene sets
Identifier: PW060150
Note: members projected from human orthologs

Genes (8):
- Gnaq (guanine nucleotide binding protein, alpha q polypeptide)
- Gnb1 (guanine nucleotide binding protein (G protein), beta 1)
- Gng2 (guanine nucleotide binding protein (G protein), gamma 2)
- Hrh1 (histamine receptor H1)
- Itpr1 (inositol 1,4,5-trisphosphate receptor 1)
- Nfkb1 (nuclear factor of kappa light polypeptide gene enhancer in B cells 1, p105)
- Plcb1 (phospholipase C, beta 1)
- Prkcb (protein kinase C, beta)
